microRNA set: GMCL1
Species: Homo sapiens
Database: miEAA, miRTarBase mature

microRNAs (11):
- hsa-miR-8055
- hsa-miR-4294
- hsa-miR-6864-3p
- hsa-miR-124-3p
- hsa-miR-6794-3p
- hsa-miR-1304-3p
- hsa-miR-129-5p
- hsa-miR-3664-5p
- hsa-miR-3672
- hsa-miR-3135a
- hsa-miR-4639-3p
